# zonula adherens maintenance

Organism: Mus musculus
Source: Gene Ontology annotations
Aspect: biological process
Evidence codes: IBA biological aspect of ancestor; IEA electronic annotation; ISO sequence orthology; ISS sequence or structural similarity

Maintaining the zonula adherens junction, the cell-cell adherens junction formed near the apex of epithelial cells.

Genes annotated directly (3):
- Camsap3 (calmodulin regulated spectrin-associated protein family, member 3): involved in, ISS; IEA; ISO
- Kifc3 (kinesin family member C3): involved in, ISS; ISO
- Plekha7 (pleckstrin homology domain containing A7): involved in, ISS; IBA; ISO

Identifier: GO:0045218
Parent terms: is a adherens junction maintenance
